TAF1
Saccharomyces cerevisiae, YeastEnrichr library PPI Hubs BioGRID 2018

Set type: interaction partners of the named gene

Genes (111):
TAF6 NHP6A PUF3 TFB3 RPC82 MYO1 EBP2 NKP2 TAF7 RPO21 BFR1 RAP1 VFA1 RFX1 RPS3 KAR2 LAA1 ASF1 ADA2 HHT1 TAF8 TFA2 YTA7 NIP100 HTB2
NOP2 SIN4 DHH1 TAF11 LSM12 SHE3 TAF1 CNS1 ASH1 ATG14 TBF1 RVB2 CCM1 INO80 PAM1 REB1 CDC3 IOC3 SPT3 CLU1 BDF1 SPT8 ATP7 HHF2 TAF12
MNN4 GTB1 RAD26 RPS10B INO2 SUA7 TAF3 TAF4 NOT3 ACF4 NOP1 CTR9 TAF9 TAF14 NOP53 HHT2 NOT5 HTB1 GCN4 MPT5 EAF6 IMH1 ADR1 SGF29 NAB2
PFD1 TAF5 HSK3 TAF13 TFG1 BIL1 RUD3 PUF6 TAF10 SPT20 CHM7 VMA5 RCF1 HIR3 CCR4 ATP4 FUN19 NHP6B REV3 CDC39 ISW1 TAF2 SBA1 SPT15 VPS1
YET3 PSP1 HMO1 GCN5 YJL113W LPX2 CDC37 COY1 SKS1 HHF1 SPT10
